# PHF10

Organism: Homo sapiens
Source: miEAA, miRTarBase mature

microRNAs (7):
hsa-miR-106b-3p, hsa-miR-192-5p, hsa-miR-215-5p, hsa-miR-23b-3p, hsa-miR-409-3p, hsa-miR-7-5p, hsa-miR-93-5p
